Organism: Mus musculus
Source: Mouse Genome Informatics, Mammalian Phenotype annotations of single-gene genotypes

Genes whose perturbation gives this phenotype (24):
- Dhx58 (DExH-box helicase 58): Dhx58<tm1Gnb>/Dhx58<tm1Gnb> PMID:17475874
- Ifnar1 (interferon (alpha and beta) receptor 1): Ifnar1<tm1Agt>/Ifnar1<tm1Agt> PMID:10209048
- Il10 (interleukin 10): Il10<tm1Cgn>/Il10<tm1Cgn> PMID:16380512; Il10<tm1Cgn>/Il10<tm1Cgn> PMID:19941312
- Il10ra (interleukin 10 receptor, alpha): Il10ra<tm1.2Jack>/Il10ra<tm1.2Jack> PMID:19941312
- Il12rb2 (interleukin 12 receptor, beta 2): Il12rb2<tm1Jm>/Il12rb2<tm1Jm> PMID:17360466
- Il27ra (interleukin 27 receptor, alpha): Il27ra<tm1Mak>/Il27ra<tm1Mak> PMID:15004160
- Irgm1 (immunity-related GTPase family M member 1): Irgm1<tm1Gat>/Irgm1<tm1Gat> PMID:11457893
- Itgad (integrin, alpha D): Itgad<tm1.1Zimm>/Itgad<tm1.1Zimm> PMID:18097061
- Lgals3bp (lectin, galactoside-binding, soluble, 3 binding protein): Lgals3bp<tm1Megt>/Lgals3bp<tm1Megt> PMID:10077627
- Lyn (Lyn proto-oncogene, Src family tyrosine kinase): Lyn<tm1Sor>/Lyn<tm1Sor> PMID:23940344
- Marchf2 (membrane associated ring-CH-type finger 2): Marchf2<em1Cnu>/Marchf2<em1Cnu> PMID:32935379
- Olfm4 (olfactomedin 4): Olfm4<tm1Gpro>/Olfm4<tm1Gpro> PMID:20534456
- Pcsk1 (proprotein convertase subtilisin/kexin type 1): Pcsk1<tm1Dfs>/Pcsk1<tm1Dfs> PMID:22396549
- Pilrb1 (paired immunoglobin-like type 2 receptor beta 1): Pilrb1<tm1Pgh>/Pilrb1<tm1Pgh> PMID:20065029
- Pip4k2c (phosphatidylinositol-5-phosphate 4-kinase, type II, gamma): Pip4k2c<tm1b(KOMP)Wtsi>/Pip4k2c<tm1b(KOMP)Wtsi> PMID:27313209
- Prap1 (proline-rich acidic protein 1): Prap1<tm1Lex>/Prap1<tm1Lex> PMID:32629119
- Sh3bp2 (SH3-domain binding protein 2): Sh3bp2<tm1.1Ics>/Sh3bp2<tm1.1Ics> PMID:25705883
- Siglece (sialic acid binding Ig-like lectin E): Siglece<tm1.1(SIGLEC16)Avrk>/Siglece<tm1.1(SIGLEC16)Avrk> PMID:28100677
- Sirt3 (sirtuin 3): Sirt3<tm1.1Fwa>/Sirt3<tm1.1Fwa> PMID:21856199
- Snrnp40 (small nuclear ribonucleoprotein 40 (U5)): Snrnp40<em1Btlr>/Snrnp40<swp> PMID:31427773
- Stat4 (signal transducer and activator of transcription 4): Stat4<ity14>/Stat4<ity14> PMID:24285835
- Tlr8 (toll-like receptor 8): Tlr8<tm1Vlcg>/Tlr8<tm1Vlcg> PMID:20811154
- Tnfaip8l2 (tumor necrosis factor, alpha-induced protein 8-like 2): Tnfaip8l2<tm1Yhcn>/Tnfaip8l2<tm1Yhcn> PMID:18455983
- Tyk2 (tyrosine kinase 2): Tyk2<E775K>/Tyk2<E775K> PMID:11313414

Further genes annotated to more specific terms (15):
Nfil3, Rubcn, Siglech, Igtp, Il27, Smcr8, Wdr41, Tnfrsf10b, Smpdl3b, Slamf6, Cybb, Timd4, Stat1, Asah1, Prdx5

Phenotype: increased circulating interleukin-12 level
increase in the amount in the blood of a heterodimeric cytokine that plays a role in innate and adaptive immune responses; it is produced by dendritic cells, macrophages and a variety of other immune cells and plays a role in the stimulation of interferon-gamma production by T-cells and natural killer cells
Identifier: MP:0008617
Synonyms: increased circulating cytotoxic lymphocyte maturation factor level; increased circulating IL-12 level; increased circulating IL-12 p70 level; increased circulating IL12 level; increased circulating interleukin-12 p70 level; increased circulating natural killer cell stimulatory factor level
Parent terms: is a abnormal circulating interleukin-12 level; is a increased circulating interleukin level
Child terms with annotated genes: increased circulating interleukin-12b level (16)
